# cell cortex of cell tip

Organism: Saccharomyces cerevisiae S288C
Source: Gene Ontology annotations
Aspect: cellular component
Evidence codes: IBA biological aspect of ancestor; IDA direct assay

The region directly beneath the plasma membrane at the cell tip. The cell tip is the region at either end of the longest axis of a cylindrical or elongated cell.

Genes annotated directly (1):
- TEA1 (Tea1p): located in, IDA PMID:23673619

Genes annotated directly: is active in, IBA (6):
- ECM7 (Ecm7p)
- FAT3 (Fat3p)
- INA1 (Ina1p)
- KEL1 (Kel1p)
- KEL2 (Kel2p)
- PUN1 (Pun1p)

Identifier: GO:0051285
Synonyms: cell cortex of cell end
Parent terms: is a cell cortex region; part of cell tip
